Factor: Elys (elys) (part 2 of 2)
Species: Drosophila melanogaster
Database: GTRD 18.06
Method: at least one ChIP-seq meta-cluster of the factor in the promoter, -1000 to +100 bp from the transcription start site

Bound genes, continued:
His3.3A, CG3071, Spc25, Bap170, Dlip3, CG17625, CG8671, CG12182, CycB3, aln, Vps28, CG6813, eIF2Bdelta, foi, mamo, RhoGAP68F, lncRNA:CR45717, Map205, Keap1, RpL4, mus201, Papss, CG12155, rpk, CG11902,
CG7376, FeCH, kay, unc-13, lncRNA:CR45597, ND-B14.7, Tl, Rab5, lncRNA:CR44470, CG2614, hang, lncRNA:CR44826, CG17726, tra2, CG42238, SsRbeta, CG15308, gig, slp1, CG30103, PolZ2, CG7692, Zyx, Leash, CG3632,
CG11356, CG14339, wds, SdhB, CG9240, CR43671, CG44242, Tim17b, nord, tRNA:Phe-GAA-1-4, crol, Nep1, a6, CG9646, CG7044, CG14073, RecQ5, FBgn0037010, CG2790, CG6927, bocks, AIMP3, CG13168, Ank2, CG7457,
CG8230, CG14618, IntS8, Cyp12b2, tRNA:Trp-CCA-2-2, Pdzd8, CG18508, Pstk, CG2200, vls, CG10508, CDase, Usp16-45, put, Set2, Membrin, Ssu72, Kpc2, Faf2, Nadk2, Rif1, CG9399, Marcal1, ss, asRNA:CR45131,
Inx2, Kank, snoRNA:Psi18S-920, Tap42, CG7987, Sfmbt, CG42637, Npl4, CG12219, CG33331, CG7231, GstE1, Src64B, CG9147, anox, FBgn0083984, CG2310, CG9801, Sans, EDTP, CG8635, CG42268, sty, FBgn0004364, Golgin104,
Larp4B, LanB2, mub, Rca1, rdo, pxb, CG42747, Pof, Sms, CG2865, CG10209, CG2656, CG30291, CkIalpha, Asph, p23, HDAC4, Fsn, CG6195, rho, Prp40, SpdS, beat-IIIa, babo, MTA1-like,
mspo, Hcs, Gld, CG3008, MAN1, sub, CG16952, CG7966, Hou, CG42676, FBgn0027885, CG44249, CG5510, su(f), trh, Crk, Nop10, Naa80, Drp1, Paip1, Drep1, CG31898, Myo61F, pont, CG44088,
CG43155, IntS11, TTLL4A, Mvb12, CG4896, CG11523, CG9030, ems, BBIP1, CG34005, Deaf1, CG12081, Pex2, CG3631, Cf2, sqh, SMC3, CG13192, CG4238, so, SdhD, CG1910, tRNA:iMet-CAT-1-5, Fur1, CG6023,
CG8675, Vps35, lncRNA:CR44316, CG13609, tst, CG31021, asRNA:CR44067, CG18213, Gos28, Pkn, Cpr47Ee, Sec5, ATPsynF, Dh44, CG7460, beg, CG32176, Syx16, schlank, Cap-G, snoRNA:Psi28S-3327a, IleRS, side-V, bonsai, CG14104,
RpL15, CG32772, AspRS-m, Lpin, CR43670, Arl1, CCT6, Ubi-p5E, CG17652, sgll, norpA, CG12391, Tep3, Bug22, pns, REPTOR, Pbp95, Tdg, Csgalnact, CG31098, rn, Cat, FBgn0086080, CG4042, dmrt93B,
APP-BP1, COX7A, snoRNA:Me28S-A774a, CG13177, asRNA:CR45891, Osi8, GluRIB, Tmem18, Sec23, CG12716, CG4497, PAPLA1, snoRNA:Me18S-C419, Pdp, Anp, pre-mod(mdg4)-N, Pfrx, CG14710, Dhrs4, CG46318, l(2)34Fd, Adk2, Pgant7, CG44000, lncRNA:CR43808,
CG31776, asrij, Cypl, Rbcn-3A, adp, eya, Cdc5, brv3, Abp1, Rh5, TM9SF4, asRNA:CR44690, alpha-Catr, Ppcdc, ND-B18, sel, eag, Sec61gamma, Ptpmeg2, acs, bbc, Edc3, dally, Atg5, CG3626,
rempA, Drgx, Lnpk, CG17327, baz, eIF3a, Alms1a, CG14442, GstE13, mus312, Sox21a, CG42353, Meics, CG14990, Stt3B, Hem, pre-mod(mdg4)-B, COX4, CG7115, Teh3, E(bx), CG8461, nito, ND-15, snRNA:U6:96Ac,
SmD3, MME1, Slip1, Csp, Ptp99A, Sec13, CG7382, CG40045, CG8197, akirin, Polr3K, l(2)05714, Cpr60D, pre-mod(mdg4)-P, Nprl2, Ykt6, CG3698, Nsf2, Slmap, CG10321, trbd, Sirt6, CG31460, Tbc1d15-17, CG14667,
Rab7, eco, dnt, CG3907, CG12384, CG10984, RpL37-1, tau, ecd, CG42726, CG4911, Slc25A46a, msps, CG8046, Usp12-46, Wdr24, Ube4A, otp, fred, chic, CG12128, CG15747, twr, pix, PrBP,
CG31381, Ogdh, Snap25, fid, phyl, CG32075, Slu7, CG2604, klar, FucT6, RpLP0-like, CG5877, Sugb, MESK2, tRNA:Ser-TGA-1-1, CG40228, CG31789, CG15117, Polr1B, CG7341, Cdk2, Oda, CG7213, Fcp1, wcd,
CG7483, Asciz, CG12321, CG8149, Klc, Sas-6, S6KL, frj, DIP-zeta, mon2, Mo25, FBgn0037744, CG10026, Ltn1, sigmar, lncRNA:CR31840, CG12112, Orc3, cora, crp, 5-HT2B, PCB, Ama, beta-PheRS, Tctp,
Grx1, Spindly, CG32533, Pi4KIIIalpha, 128up, Uxs, asRNA:CR46005, Bsg, Grip91, Glys, Zip88E, CG31922, Sk2, lncRNA:CR45582, CG17683, asRNA:CR46107, TfIIFalpha, CG6845, PCNA, RpL14, Diedel, lncRNA:CR43719, spri, ASPP, CG4570,
ECSIT, Coq6, Hel25E, CG31195, fd59A, tzn, Root, Dr, rib, Mtp, CG9948, MFS16, CG31800, DCP2, Gp210, FBgn0021818, CG10936, Nrg, tey, CG7326, Vamp7, Svil, Tsf2, Chd64, CG1492,
lncRNA:CR31044, ND-39, Gclc, dre4, CG32576, Polr2H, lig, CG34195, snoRNA:Psi28S-1153, alien, Dyrk3, Start1, me31B, CG14883, Archease, CG42541, ebi, Vps33B, HP1D3csd, CG12084, Eno, CG7565, CG11333, CG13408, U2af38,
Coq7, ball, dpr9, mei-9, betaCOP, emb, scf, Zip99C, Oatp74D, Aprt, CG8128, slgA, mdy, Sou, CG42806, Nmda1, HINT1, lncRNA:CR44528, shot, Csk, CG42496, wkd, Ugt303B2, CG15118, CG2006,
Pka-C1, CG5180, Dronc, CG15642, Spt20, Drsl6, Rat1, CG6791, Nna1, CG42306, Spt, CG14312, levy, Spx, CG3777, form3, snRNP-U1-70K, NijB, CG10903, Usp32, CG15771, jar, Pde8, CG17124, CG11601,
esc, timeout, OtopLa, l(3)04053, CG14285, CG33958, cib, Zip48C, Prp16, Past1, jing, Cdc45, pyd, Mulk, CG33635, CG7492, HPS4, CG2129, flfl, CG4860, grsm, tRNA:Pro-CGG-2-3, Tom40, Src42A, CDK2AP1,
mars, Phm, 14-3-3epsilon, Meltrin, Obp93a, CG8834, sug, Ufsp1, CG15891, Snx1, CG31278, Tmem63, CG10214, Syb, RecQ4, mh, Spp, PGS1, cni, trn, CG5608, CG10177, RpL23A, wdb, eEF1gamma,
par-1, FBgn0265182, FBgn0265190, CG3505, asRNA:CR44962, Ada3, CheB93a, CG17712, Set8, Plekhm1, Ssadh, Vps2, p115, RpL36A, ATP8A, CG8237, Nct, CG31344, CRIF, Rab3-GEF, CG3618, Polr3E, Xpc, Cad87A, BicC,
CG9577, Spg7, Pef, Ttd14, Stam, Mat89Ba, ND-B15, CG17684, Trissin, CG8617, CG6592, Hexim, bsd, CG13001, AP-2sigma, CR45716, janB, CG11722, Mic26-27, Nph, gpp, CG31516, lncRNA:CR44536, mura, CG7564,
Mtap, CG6726, Idh, CG8379, mkg-p, MED20, Tbcd, Taf12, Vsx1, SMC5, exex, mir-4912, c11.1, conv, lin, row, lncRNA:CR45181, CG43322, CG6665, CG31689, ebo, mTor, Brca2, lncRNA:CR44784, Vap33,
dsd, Shrm, CG32486, CG3337, Trxr1, CG7006, CG33017, Xrcc2, CG5861, CG4041, Awh, krimp, CG30472, SmE, Klp67A, CG6800, cactin, CG30161, Pi3K59F, IscU, Pyroxd1, FBgn0259822, CycD, CG9016, CG10565,
Nup160, CG7914, Atac2, RpL10Ab, Adsl, CG9068, spg, Trl, CG3277, CG15908, CG14234, FBgn0038421, rump, CG11035, CG2611, tRNA:Phe-GAA-1-5, Hsc70-3, dwg, Prestin, Chpf, Pgi, fs(1)K10, Prosbeta2R2, Exo70, CG3021,
CheB42c, Tdrd3, elgi, lncRNA:CR43459, asRNA:CR43481, CG2685, CG45218, Rev1, CG12567, Rpn13, osy, kek2, tws, holn1, cmb, sima, CG9662, CG5934, CG8668, CG8500, gammaSnap1, rad50, Pgant35A, Xxylt, Pcl,
Ccz1, ato, RNF220, Hecw, GAPsec, CG1344, CG7706, CG7741, Naa35, Bub3, smog, dpr1, sina, asRNA:CR45612, Lerp, Syt14, Nop60B, CG45089, alphaTub84B, Tbh, CG2931, pre-mod(mdg4)-V, dpr5, Not1, Yod1,
Hers, usp, Mdh1, CG7646, key, RpL7A, CLS, Taf2, hig, Vang, Polr2M, r-l, Elp6, CG14036, ps, mir-994, Pu, Abl, Oamb, kdn, qvr, Smox, Pur-alpha, fidipidine, ifc,
Tgs1, Atat, clu, CG5181, CG30394, CG31688, Sirt2, CG17597, lncRNA:CR43724, Pfk, bbx, IntS6, CG16798, wts, Flo2, CG10561, Sry-beta, InR, Hydr1, mRpS9, Lamp1, drm, CG5715, CG17982, CG6073,
CG3776, exd, Atg3, CG10098, WASp, Traf4, CG13954, CG8206, eRF3, spoon, CG1309, CG9003, Adk3, Gapvd1, Trpgamma, CG6184, mRpL30, CG18011, lncRNA:CR43256, CG9967, Fmr1, CG18081, Dll, Met, Snap29,
Ets65A, Pdss2, CG15312, CG11307, CG8097, IA-2, CG14817, ms(3)K81, promL, CG30389, CG31751, CG7222, AstA-R1, RpL30, gwl, rdog, wun2, Rpn6, CG7523, Pdhb, fliI, CG4619, CG17746, Klp98A, MAPk-Ak2,
ValRS, slx1, Invadolysin, CG18764, pain, HLH4C, asRNA:CR45912, Sfp26Ad, Gmer, Uba2, Rh4, hbt, CG15715, BuGZ, mldr, Pop1, Atxn7, CG4751, nAChRalpha7, corn, orb, unpg, snoRNA:Me28S-G2173, Serinc, CG14647,
lncRNA:CR43989, ND-SGDH, hppy, CG11263, Zasp66, Arp1, CG9356, und, CG8135, CG8067, CG7963, CG18467, PIG-Z, CG14411, squ, CG31875, snoRNA:M, shi, mof, g, Nup93-1, CG15082, CG10738, Gem3, Blos1,
CG46315, Prp3, CG6324, Vrp1, Ipk2, mRpS6, CG33679, CG1239, CG32104, lds, GABPI, PolA1, CG6051, RpS11, 140up, Dab, CG34015, TH1, Uhg4, Ube3a, Taf10, CG17019, ArfGAP3, Pcf11, cype,
Psf1, cno, ChT, asRNA:CR46082, CG17249, daed, CG6574, eIF3j, GABA-B-R2, CG1998, conu, asRNA:CR44724, homer, Vhl, Nmdar1, Optix, lab, CG2701, sncRNA:641, tRNA:Leu-TAA-2-1, CG6621, Hr39, nonC, Cadps, CG5708,
CG6770, Ent1, spirit, CG15279, Srrm234, Trpm, CG13806, Cp190, FBgn0036125, GramD1B, pre-mod(mdg4)-O, Pp4-19C, Mvd, SkpA, lncRNA:CR44831, X11L, Rbp, Tsp42Ee, Ten-a, G6P, CG3651, DCP1, NdufA3, c12.2, bel,
HisCl1, CG9386, CG11699, ATPsynO, eIF3d1, Cbp20, CG12237, dachs, Klp10A, CG32812, pre-mod(mdg4)-AD, PI31, Amt, Sec61beta, CG5447, lncRNA:CR43130, Itpr, CG46321, Mlc-c, RpL35A, CG13045, regucalcin, Bx, l(3)07882, crb,
CG2915, CG14693, snoRNA:Psi28S-2626, scra, CCT5, CG12123, cana, CG10038, LeuRS, VhaM9.7-c, Spt7, Remo, Rpt5, Rae1, CG32318, FBgn0036998, CAHbeta, peng, SKIP, CR33222, Dlc90F, lncRNA:CR46268, lncRNA:CR43650, mRpL54, AlaRS,
CG43062, CG11334, lncRNA:CR45684, asRNA:CR44019, dco, CG16812, Coq8, LRP1, prod, Poxn, CG33177, Etl1, CG6805, asRNA:CR44169, CG10934, CG14441, Jabba, Tob, wrm2, lncRNA:CR44667, Ythdc1, CG6785, Nipped-B, PKD, Pop5,
bys, CG10674, nmd, CG32107, CG11030, bcn92, Caf1-55, Nlp, CG8569, asRNA:CR45714, Fbxl4, svp, MRP, eIF6, Golgin97, FRG1, CG43072, CG43845, Cfp1, aPKC, CG32809, Syx18, TM4SF, mir-4946, sowah,
pre-mod(mdg4)-K, mRpS31, stwl, CG1116, CG13484, CG14464, scrt, viaf, CG1640, spn-F, RpL24, CG4239, CG32091, erm, lncRNA:CR43821, eIF3l, Letm1, Dlip2, FBgn0259979, CG11409, Polr2E, CG10254, CR18217, CG11807, Mettl5,
CtIP, CG18476, Utx, sick, CG8079, Tnks, CG1233, FBgn0040237, GLaz, Tcs5, LysRS, CkIIalpha-i1, CG12065, pic, FBgn0034496, orb2, mtTFB2, Apc, CycC, Wdr33, CG16787, NiPp1, asRNA:CR45621, nrv2, iPLA2-VIA,
Pih1D1, SLIRP2, Pop4, snRNA:U1:95Ca, CG11398, Trc8, CG14286, CG3104, CG10286, mthl7, AlaRS-m, Mvk, Grip128, alt, Dbx, COX8, Diap1, mthl10, CG34054, sturkopf, twit, unc80, bin3, CG17562, Ack-like,
anne, CG3402, Desat1, pdm2, CG33947, Ku80, Taf1, CLIP-190, CG9951, pre-mod(mdg4)-Y, PDZ-GEF, PRAS40, Spps, lncRNA:CR45540, CG9265, alphaCOP, Moca-cyp, Cyt-c1, scaf6, nej, Dph3, mir-4974, CG8093, disp, superdeath,
RabX6, CG31759, lncRNA:CR44905, snoRNA:Psi28S-1232, CG7997, dx, snoRNA:U49:66Da, tant, mei-P26, CG5412, CG10809, Mbs, cmet, Usp47, hep, Trap1, Cyp6a16, CG14562, CG15387, Sdc, FBgn0028993, ClC-b, CG31793, car, Oseg5,
CG33722, CG1544, roh, rux, lncRNA:CR42646, CG6495, RpL40, noc, mir-4978, CG15443, Rab18, LeuRS-m, CG8531, DUBAI, Cpsf160, RpL17, Urod, exu, CG17267, NtR, NAT1, CG4768, tRNA:Val-CAC-1-1, Fibp, CG3358,
Trmt6, CG4364, Cubn2, CG7275, lgs, Hgsnat, Ntf-2, Arpc4, Hcf, Shawl, alpha-Man-IIb, Tsen34, BBS1, Galphao, roq, ash2, Capr, IntS14, CG12236, SmF, mago, eas, Sesn, mRpL41, SLO2,
CG12320, SF1, raw, dj-1beta, drpr, CG7920, CG44774, CG10470, CG30428, CG13630, Mks1, gl, BthD, FER, CG32547, casp, CG32815, AnxB11, CG8924, mRpL49, Brms1, Tcs4, CG6937, CG31998, CG12159,
CG4467, Prp8, CG31522, zuc, nclb, lncRNA:CR45530, Alg14, Jasper, GluProRS, SoYb, pros, CG30010, lncRNA:CR43907, snoRNA:Me28S-A2113, pea, raskol, mir-9384, MED9, CG13689, lncRNA:CR44714, ttv, Shal, unc-5, Vps52, H,
spict, spn-A, Or63a, CG15019, Zfrp8, CG15213, futsch, Afti, phr, CG11342, CG7386, mei-38, Nop56, CG4332, muskelin, CG14545, AstC-R2, BHD, CG33995, caup, Rtnl1, CG4733, CG4884, CG7970, Vps53,
CG6144, CG33169, slmb, CG5854, PAN2, ema, kermit, Acbp1, SH3PX1, CG42673, pnut, Liprin-alpha, fzy, FBgn0014002, Alh, Polr2B, CG6683, CG10384, Ipk1, CG3061, CG5116, dlg1, Tcs1, CG4424, CG5126,
Rubicon, snoRNA:Psi28S-2648, snoRNA:Psi28S-3308, hng2, pre-mod(mdg4)-L, Zcchc7, Nse1, Ccdc85, CG7367, prd1, PIG-B, ste24a, PIG-M, SMC1, CG7239, Pif1, app, CG33181, CG9164, CG15544, Atac3, Epac, Fatp1, Mps1, CG8010,
Rab14, beta-Man, mip40, CG31808, inv, abs, Hsc70-5, CG34457, sesB, sm, Scsalpha2, lic, CG10417, Rab19, SelG, CG30001, QIL1, CG13398, wac, Wnk, NUCB1, CG2321, lncRNA:CR45109, cort, Gk2,
Rab32, CG7453, sordd1, Gnpat, lncRNA:CR44773, CG3744, RnpS1, CG13551, M6, TTLL5, Aladin, CG13086, rudhira, Rrp4, FLASH, CG10465, Pi4KIIalpha, Taf4, ZAP3, ATPsynD, ND-B16.6, stc, Plap, Ptpmeg, CG10948,
CG11837, CG12316, Rsph1, CG7058, EcR, CG5439, CG3860, CG15739, CG12986, CG6418, mtgo, CG5262, imd, tok, CG8187, Su(var)3-3, SF2, CG5235, lncRNA:CR45267, Tmhs, CG13579, Nhe3, Eb1, CG3842, CG32832,
not, Rbf2, Helz, HIPP1, Ptp52F, mTerf5, CG40498, Dref, Dic61B, SCAR, CG34199, GlcAT-P, CG7694, Ref1, ZnT77C, ERR, sqz, capu, Nup214, CG5191, CG11788, grnd, Mtpbeta, rhea, CG30091,
Vps11, Toll-4, Art4, Bx42, hh, MED30, CG33523, tRNA:His-GTG-1-3, dlp, polybromo, CG42258, Jwa, CG30183, nAChRalpha1, Gclm, Spase25, CG12769, mRpL50, CG32483, LSm7, asRNA:CR46263, FBgn0267912, Caf1-180, Reph, alpha4GT1,
Ski6, CoRest, crm, Dhc16F, eIF3b, Efr, Glyp, lncRNA:CR44556, galla-1, kel, CG41099, CG12783, CG10232, Pi3K92E, Tif-IA, gw, CG7772, kcc, Cdc6, CG43273, Dgp-1, Unc-76, CG31224, side-III, CG10445,
l(2)k01209, Sp1, Calx, CG8323, CG34033, dia, CG11679, CG14968, Blos2, CG10332, CG6761, janA, Lim1, slpr, Naa20A, Rad23, CG6843, RpS25, nonA-l, dpr10, Elp4, CG5554, VhaSFD, CG6420, CG10139,
FBgn0058178, CG8202, tRNA:Tyr-GTA-1-8, Grp170, mRpL51, Tpr2, MED25, bma, vir, mRpS35, D, CR43142, CG8641, CG8031, Rfk, CG30383, CG14646, CG13334, lncRNA:CR32582, metro, idc, lncRNA:CR44933, CG17129, CG7110, CG3589,
wls, CG8768, OtopLc, CG11658, CG42663, CG46311, ND-18, lncRNA:CR44759, rdgA, Pop2, CG44098, Spn42Da, CG13896, asRNA:CR44972, Hsp110, FBgn0032906, mgr, T48, kipf, CG1648, CG5390, Hrd3, Ciao1, FBgn0039959, CG4565,
nAChRalpha2, Crag, CG4440, CG31908, vap, Atpalpha, CtsF, lncRNA:CR45388, CG9330, CG32365, RpL37A, vari, ago, FBgn0265180, Ocrl, Nup43, wrm1, Taf11, lark, snoRNA:2R:9445205, edl, Nufip, CG11777, magu, UbcE2H,
Uhg8, Spt3, Ctl2, Tfb4, FBgn0015393, CG43844, ctp, Alg2, Rint1, Aasdh, CG4452, DCTN5-p25, Tusp, CG6294, PAN3, dnk, CG5880, cerv, Pldn, RpS28b, CG16717, CG30158, per, Sgt1, FBgn0086082,
CG4612, GstO1, kto, Fen1, Bap55, FAM21, Nipsnap, sns, bves, CG5516, CG14965, phtf, nudE, PIP4K, sip3, CG8321, PIP5K59B, morgue, ACC, lncRNA:CR42657, Arglu1, SuUR, CR33318, CG7509, CG34447,
Papst2, lncRNA:CR44655, CG14591, RpS6, ppl, Rab1, Nemp, CG9281, onecut, Pgant5, Cdc27, Argk1, Acer, Sf3b1, lncRNA:CR45187, Bet1, gro, tRNA:His-GTG-1-2, Polr3A, Spn27A, CG6729, a10, side-VIII, Sbat, Paip2,
mRpL40, YL-1, pygo, sut1, WDR79, pk, RpS5b, Tfb1, CG4611, Mul1, Eh, CG13775, CG11694, CG15111, woc, Arc1, eIF4H1, SdhBL, CG18870, bc10, pyr, CG2926, Gpo1, Arp10, CG7943,
Akt, CG12104, CG12895, Mpcp2, Tpt, eRF1, CG17660, kz, Best1, ERp44, Cpsf6, CG9008, CG32473, msl-2, Cdk12, CG17361, CG45069, Patsas, Ack, escl, Drak, DCTN1-p150, CG12863, Cap-H2, Gasp,
Vha55, Dok, Torsin, Plod, CG30414, Blos4, Sdhaf3, Dpm3, pad, CG16779, ttk, CG5742, CG14982, Irk3, CG34310, nkd, CHMP2B, Rpn5, PEK, Nup93-2, mRF1, 5-HT7, disco-r, AsnRS-m, Rnf146,
lncRNA:CR46229, tamo, Dbp21E2, asRNA:CR44850, eIF4B, kek6, Syx17, if, CG11714, mask, Irp-1A, CG32625, X11Lbeta, MED22, tra, CG10802, side-VII, Pmvk, Stip1, CG6428, atos, CG30491, CG18094, CdGAPr, lute,
nolo, asRNA:CR45175, CG45092, ATPsynE, Rme-8, CG12795, CG42553, Cht2, Gp93, Sema1a, CG7148, CG32500, Gga, Arl6IP1, CG10681, tweek, TfIIEbeta, Zmynd8, Zip102B, Ada2b, CG6299, Hipk, Pura, CCT2, Csl4,
drn, CG9171, Gli, CG4287, CG8611, Rpn9, CG13955, Vha16-5, Ate1, mRpS30, CG15892, Tsp42Ed, tmod, Hpf1, FBgn0267727, CG33116, beat-Va, Oseg2, CG6424, Nadk1a, Rpn11, CG2082, BOD1, Hil, CG18749,
Su(var)2-HP2, her, ND-ASHI, CG9135, sp3, GatC, Top2, CG10137, Nle, CG11811, Orp8, CG17219, lncRNA:CR42861, mRpS28, colt, CG42671, Lk6, PIG-C, Tsp42Ef, Eip63F-1, rictor, Cul2, CG43954, CG7655, mus301,
CG31051, Actbeta, tap, Phb2, Rim2, Git, beat-IV, RSG7, Srg3, CG34347, CG8326, CG5323, AIMP2, Afg3l2, CG11964, lncRNA:CR44945, hfp, Patr-1, CG1812, mxt, CG8929, CG46312, Ssrp, CG14985, Dark,
CG10602, Prp5, mab-21, Ae2, Ipp, Atg4b, pre-mod(mdg4)-C, CG32436, CG13088, mthl15, Gdap1, egr, GluRIA, CG15362, MagR, Rab21, cg, mute, CG12299, FBgn0022772, TRAM, MED17, Lmpt, Nep3, CG32579,
Alg10, CG13784, Mat1, CG13319, Ice1, AhcyL1, pcs, CG9775, Zaf1, HDAC1, Sym, Yeti, CG4259, Coq4, CG40191, Taf7, PNKP, snoRNA:Me28S-G3255a, CG32061, CG3918, Uck, CG31145, Ctf4, SmD1, CG14005,
CG12075, ATPsynB, bic, ND-PDSW, Nxf3, SK, Ulp1, dve, CG32344, CG3625, CG13404, mms4, sea, Lpt, CG1620, CG46308, phu, RpS18, Tudor-SN, CG7183, vtd, CG13380, CG2617, srl, FBgn0039177,
snoRNA:Me28S-C3227b, CCT1, AdipoR, Cen, CG31140, CG15628, CG30096, PGAP5, lncRNA:CR43899, Orcokinin, CG9395, CG42488, Vps29, Tango10, ewg, GNBP3, CG14903, RtGEF, c12.1, MsR2, ZIPIC, bgcn, ORMDL, Spf45, dpr18,
Art1, RhoGAP71E, CG34345, Mst85C, CG42307, m-cup, CG11857, vib, Arts, Sara, l(3)psg2, CG14650, M1BP, Tim8, cmpy, CCT4, asRNA:CR45895, snoRNA:Me28S-A982a, CG1635, Septin5, CG8478, bif, heix, nopo, lncRNA:CR44951,
smash, rept, CG12828, CG1896, Idh3b, atms, Usp14, TTLL12, BI-1, Prosbeta5, CG4820, CG14757, CG42360, CG9302, mRpL45, Fas1, cindr, qkr58E-3, l(2)k09848, mir-4973, CG2004, TFAM, CG7744, Ppt2, Tmtc2,
Akr1B, cyst, CG13284, CG17593, CG17985, CG7656, l(1)10Bb, mir-303, CG5112, CG5846, gprs, CG42810, asRNA:CR44653, fd96Cb, CG42380, PCNA2, Rtel1, CG5674, srw, Ndfip, Dscam2, Pmm2, mir-982, Cyp6u1, cutlet,
Slob, CG11122, ena, snRNA:U4:38AB, Maf1, CG6443, E(Pc), CG11413, dgt1, FASN1, dbo, C15, AP-2alpha, SamDC, Gdap2, CG6345, eIF2A, MED19, bchs, PheRS-m, mRpL28, sta, Alp1, CG17233, CG11414,
ThrRS, Bub1, snoRNA:Or-aca5, Dscam4, CG1407, RpL38, tko, RpS15Aa, Wwox, MFS10, nero, Tim9a, Hph, CG16956, CG33107, CG14712, CG4660, CG10947, mRpL4, ssx, l(2)k05819, Vsp37A, Scm, AIF, Usp15-31,
Acsx2, CG6329, Tbc1d8-9, SPoCk, Rap1, CG6685, mRpL15, EndoA, Orc5, Teh1, P5cr, CG17528, CG11563, CG4630, CG7840, Upf3, CG2972, PolE4, spir, CG7227, Smug, CG11178, lqf, CG17508, Ino80,
Srrm1, CG6867, CG11980, CG13016, pre-mod(mdg4)-G, Ssb-c31a, GstE14, CG4291, CG9953, CG33332, CG11808, P58IPK, Mtl, Fuca, pcm, pico, CG11686, RpL41, CG4210, CG31038, CSN3, mir-3645, snRNA:U5:63BC, Ppa, ATPsynCF6,
Clp, wek, ND-B14.5A, Bet5, CG2059, CG33170, CG14696, hpo, RanBPM, CG30022, tutl, Fkbp39, ND-B17.2, Akap200, CG14182, CG3032, Pgant4, Sirup, CG15445, Mmp2, Tsen54, Prosbeta6, AGBE, mGluR, CG10347,
HDAC3, pn, CG32333, modSP, EloA, tRNA:Leu-CAA-2-3, ghi, CG13532, CG2608, danr, CstF50, CG6928, CG11970, Ing3, CG10376, Dap160, Bcat, mRpL9, CG6236, HBS1, HUWE1, Tbca, His2Av, asRNA:CR43467, lncRNA:CR44539,
zld, CG7272, bcd, CG13917, Eip63E, asRNA:CR46262, vimar, CG13751, Karybeta3, dgo, CG34132, l(2)k09913, CG42813, Bem46, Mnat9, CG42526, Sirt7, CG17321, CG3955, Nup133, Bro, Tsp86D, REG, Arp3, barc,
Trm7-32, brk, AnxB9, lncRNA:CR44662, CG42727, CG8243, Hsp83, CG12929, CG17646, raptor, U2af50, Tgi, RapGAP1, CG17162, beta-Spec, sgl, CG13339, RpS28a, ADD1, Chi, eEF1alpha1, CG11537, amrt, CG8360, CG12107,
Rbm13, mir-4980, wnd, brm, wun, bisc, CG2076, tio, Hsl, zetaCOP, RpS29, Pkc53E, Arf6, dao, salm, CG10803, ND-20, CG4949, CG3662, pdgy, CycG, Rbbp5, lectin-22C, lncRNA:CR43830, kuk,
lncRNA:CR33963, ND-B17, spen, Lamtor1, Vps45, CG6664, CG43783, Nup58, CG5800, CG8726, trus, Rchy1, Poc1, Mt2, DIP-alpha, CG1103, Nulp1, Mical, CG13148, lncRNA:CR44966, CG12016, CG4074, Hrs, mRpS29, THG,
TfIIEalpha, Rab8, Marf, Atg13, CG32066, lncRNA:CR45221, Zdhhc8, grh, CG6005, NELF-B, nrv3, Pitslre, Cont, Rab26, Usf, CG9288, wg, Impbeta11, CtsB, Gnf1, CNMaR, Gapdh1, Rheb, beat-Ia, Fbxo42,
CG1571, Ranbp16, CG17378, ben, nes, CG31126, Sec16, EMC1, egh, gny, mle, S6kII, CG12851, Lztr1, CG31064, CG7707, l(2)SH0834, CG14829, kat80, ApepP, Idh3g, Megf8, Pgant1, mtSSB, FBgn0261014,
CG45002, Blos3, nenya, tRNA:Glu-TTC-1-5, boi, CG4294, IntS2, Aatf, CG7755, Lar, snoRNA:Me18S-C1096, dgt2, FBgn0036660, prage, waw, Gmppb, Tlk, CG9917, ntc, EloB, Dpm2, ClC-c, COX7AL2, lncRNA:CR45312, CanB2,
Klp68D, CG13919, cyp33, CG42361, IPIP, bora, CG30159, CG14321, Tsp26A, dsx, insc, Hs2st, rho-5, flr, tRNA:Arg-ACG-1-3, Smyd4-1, Pak, lncRNA:CR46064, kkv, CG17110, esn, CG1785, Hsc70-4, lncRNA:CR45632, NP15.6,
GluClalpha, RanBP3, CG11596, Atg8a, Tmx3, tud, Ho, lncRNA:CR43498, Adck5, CG15533, PolQ, CG9853, Cdk9, Naa40, robo1, shtd, CG10274, cv, Cdk7, CG5290, CG42518, Dlic, cl, asRNA:CR45828, CG10336,
sinu, galectin, Reg-2, Usp1, sncRNA:649, anchor, CG1636, temp, CG7332, CG4554, dbr, noi, ScsbetaG, Cap-D2, alpha-Cat, Sirt1, NO66, CG2641, Dp, ko, HGTX, CG17574, CG11456, Sbds, Rgk2,
CG7182, CG15743, Rm62, CG32243, uncNacbeta, Tom7, CG5521, RpL18A, CG15653, XRCC1, TTLL15, mRpL1, uzip, CG9410, Irc, trx, Dnz1, tou, Sec71, CG15717, stan, CG34025, lncRNA:CR45915, CG4282, Idi,
pum, mRpL21, MESR4, SelR, CG4297, CG4045, Ice2, Sptr, CG32221, Rtf1, Swt1, Zwilch, jub, mib2, Dis3, PCID2, Cortactin, Npc2a, bon, cu, orion, FBgn0265988, DnaJ-60, CG5021, Cul3,
CG17648, CG31678, CG14664, CR43158, CG8944, CG5504, Spt-I, CG17127, CG15922, SkpB, Cdk5, dop, CG5214, Mfe2, Ehbp1, CG6454, Nup188, Sgf11, Asator, puml, E2f1, Gnptab, CG10731, CG5916, CG12134,
CG2247, Pdp1, Nadk1b, CG15641, scaRNA:MeU5-G38, lncRNA:CR32111, GM130, chn, CG9588, CG32206, Zip89B, Dus4, CG5199, mthl5, CG10638, ppan, rpr, Ube4B, fu, beat-VII, Drep4, CG7988, CG16865, CG1622, CG2691,
Arl2, GstD11, PolH, CG31368, pita, lncRNA:CR44440, CG31176, CG13982, lncRNA:CR45215, CG5026, RpS17, sei, CG9062, Snap24, sif, CG34107, Pex14, Obp47b, Elp1, Tmtc1, Lkb1, CARPA, Arl4, CG14715, GPHR,
CG4199, Rift, CG2765, stj, Clc, aft, FBgn0028336, Nmt, CG2938, ProRS-m, CG5808, CG42379, Grip, CG7600, RpS16, Pnn, Rok, Prosalpha5, Tace, feo, CG33144, CG40472, mRpL43, eIF3k, CG15912,
Sply, CG4622, cac, fbl, Snx3, ArgRS, Ubc6, CG14630, CG6465, lilli, Mkk4, CG9406, ric8a, Dhc64C, CG13293, Setx, CG14074, CG42324, CG34140, XNP, CG9875, CG32647, Hip1, CR43361, CG8026,
Sas10, lncRNA:CR45421, CG2003, CG17883, spz6, lncRNA:CR43250, nub, PPP4R2r, ninaB, CG1662, CG11168, Grx5, RhoGAP15B, CG2712, CG11007, CG6497, p47, Ppt1, Dd, CG18259, Pp1-87B, FBgn0284250, nod, l(2)k10201, Mgat1,
defl, nxf4, lncRNA:CR43314, sbr, Sap130, Dhod, cN-IIIB, Arfrp1, MetRS-m, CG17059, Hyccin, Eglp1, Grip71, CycT, Cisd2, TM9SF2, pira, comm, Prosalpha7, Flacc, Clic, CG6654, eIF4EHP, ana3, Gadd45,
Smu1, tej, wap, CG8578, Lhr, ND-B22, CG17768, Vps13, grim, pie, MAGE, cn, fabp, Rpt2, hyd, Adf1, Fam92, solo, Tet, B4, Khc, DIP-kappa, PDCD-5, CG2924, Psa,
CG3045, Vha36-1, CG8306, VhaAC45, ths, hkb, CG3225, Pisd, Ciz1, CG31075, Gr97a, CG2909, Reepl1, rgn, mei-P22, BORCS5, CG42371, Hsp68, ETHR, Polr2L, Map60, FBgn0038035, CG31156, ubl, Rhau,
CG16986, CG10435, zfh1, Fhos, Ubc4, CG13197, Kpc1, Smyd5, JMJD7, Ero1L, Pfdn6, betaTub56D, Alp12, Sin3A, CycK, Chd3, tRNA:Thr-AGT-1-4, snoRNA:Or-aca4, CG12091, Ir60e, croc, Dmtn, Wnt4, FBgn0265193, CG45101,
CG9426, CG10904, FBXO11, CG6006, Alg9, Acsx1R, CG2269, CG42542, CG8516, lt, lncRNA:CR46006, Pis, Nubpl, CG17260, CIA30, pre-mod(mdg4)-U, jvl, zpg, kek5, CG13373, abd-A, CG30020, snoRNA:185, Tsen15, Svip,
Irp-1B, CG10324, CG17834, primo-1, CG14100, ed, zfh2, LysB, CG11504, Paf-AHalpha, Gsc, CG10628, Baldspot, asRNA:CR46070, Tom70, ITP, Usp7, Polr2K, snoRNA:MeU6-A47, Alg3, wge, CG42540, Scsalpha1, Mitofilin, CG9988,
Dhc36C, UBL3, Rpn10, RhoGAPp190, Cks30A, ncd, Pat1, ana, lncRNA:CR32027, mRRF2, CG13850, CG30466, lncRNA:CR32368, lncRNA:CR44717, CG3281, Polr3I, CG6923, S6k, CG32425, Nnk, mbc, puc, Phf7, CG9215, COX5B,
CG2260, lncRNA:CR44760, CkIIalpha, fdl, eIF4G2, xit, tei, CG5721, fz2, RpS23, Fim, lncRNA:CR44334, opa, AMPKalpha, CG13126, CycE, Grip75, Axs, Arpc2, CG17658, CG10804, Cmtr1, CR44383, sli, CenB1A,
Roc1a, mud, Cerk, nwk, CG6693, CG31974, CG2875
